membrane protein dislocase activity
Homo sapiens, Gene Ontology annotations

The activity of removing a protein from a membrane, by binding to a transmembrane helical fragment of a tail-anchored protein and releasing it from the the hydrophobic region of one or both lipid bilayers. The reaction is driven by ATP hydrolysis.

Identifier: GO:0140567
Parent terms: is a protein carrier activity; is a ATP-dependent activity
Aspect: molecular function
Evidence codes: IBA biological aspect of ancestor; IDA direct assay; IEA electronic annotation

Genes annotated directly (4):
- ATAD1 (ATPase family AAA domain containing 1): enables, IEA
- ATP13A1 (ATPase 13A1): enables, IDA PMID:32973005; IDA PMID:36264797; IBA; IEA
- PEX1 (peroxisomal biogenesis factor 1): enables, IDA (part of protein import into peroxisome matrix, receptor recycling; part of protein unfolding; occurs in peroxisome; has input PEX5; directly positively regulates peroxisome signal sequence receptor activity) PMID:16854980; IDA PMID:21362118; IDA (has input PEX5) PMID:29884772
- PEX6 (peroxisomal biogenesis factor 6): enables, IDA (part of protein import into peroxisome matrix, receptor recycling; part of protein unfolding; occurs in peroxisome; has input PEX5; directly positively regulates peroxisome signal sequence receptor activity) PMID:16854980; IDA PMID:21362118; IDA (has input PEX5) PMID:29884772
